Gene list: MCF7 Mitochondria M1 30609389
Species: Homo sapiens
Database: Enrichr library SubCell BarCode
Set type: proteins located in a subcellular compartment
Resource: http://www.subcellbarcode.org/

Genes (37):
ALDH18A1, ACADSB, IBA57, MMAB, HSD17B10, MGME1, LYRM1, ACAD8, SUCLG2, ACAT1, AK3, NARS2, HMGCL, NFU1, THEM4, HIBADH, FXN, HSPD1, ALDH1B1, CLPX, TUFM, ALDH6A1, ETFRF1, ALDH5A1, LYRM2,
ETFA, YARS2, LYRM7, GCSH, IDH2, NADK2, YBEY, PYCR2, GRPEL1, HSPA9, IVD, ECHS1
